The activation of arylsulfatases
Homo sapiens, miEAA, miRPathDB Reactome mature

microRNAs (1):
- hsa-miR-7848-3p
